# TG(20:3(5Z,8Z,11Z)/22:2(13Z,16Z)/20:3(5Z,8Z,11Z))

Organism: Homo sapiens
Source: Harmonizome dataset HMDB Metabolites of Enzymes
Set type: metabolite
Association: protein-metabolite associations by manual literature curation
Measurement: association by literature curation

Genes (34):
- APOA5 (apolipoprotein A5)
- P4HB (prolyl 4-hydroxylase subunit beta)
- APOE (apolipoprotein E)
- APOB (apolipoprotein B)
- CEL (carboxyl ester lipase)
- LIPE (lipase E, hormone sensitive type)
- PNLIPRP1 (pancreatic lipase related protein 1)
- CES1 (carboxylesterase 1)
- LIPG (lipase G, endothelial type)
- PLB1 (phospholipase B1)
- MOGAT3 (monoacylglycerol O-acyltransferase 3)
- LPL (lipoprotein lipase)
- PNPLA4 (patatin like domain 4, phospholipase and triacylglycerol lipase)
- CD36 (CD36 molecule (CD36 blood group))
- CETP (cholesteryl ester transfer protein)
- MGLL (monoglyceride lipase)
- MTTP (microsomal triglyceride transfer protein)
- MOGAT2 (monoacylglycerol O-acyltransferase 2)
- LIPA (lipase A, lysosomal acid type)
- DGAT2 (diacylglycerol O-acyltransferase 2)
- DGAT1 (diacylglycerol O-acyltransferase 1)
- LIPF (lipase F, gastric type)
- CPT1B (carnitine palmitoyltransferase 1B)
- PNLIP (pancreatic lipase)
- CPT1A (carnitine palmitoyltransferase 1A)
- APOC3 (apolipoprotein C3)
- CPT2 (carnitine palmitoyltransferase 2)
- PNLIPRP2 (pancreatic lipase related protein 2 (gene/pseudogene))
- PNPLA3 (patatin like domain 3, 1-acylglycerol-3-phosphate O-acyltransferase)
- MOGAT1 (monoacylglycerol O-acyltransferase 1)
- APOA1 (apolipoprotein A1)
- SLC27A1 (solute carrier family 27 member 1)
- LIPC (lipase C, hepatic type)
- APOA4 (apolipoprotein A4)

Link: http://www.hmdb.ca/metabolites/HMDB51229
